Organism: Saccharomyces cerevisiae S288C
Source: Alliance of Genome Resources disease annotations
Evidence codes: IMP mutant phenotype; ISS sequence or structural similarity

Associated genes (1):
- TYS1 (tyrosine--tRNA ligase TYS1): implicated, IMP PMID:30304524; ISS based on YARS1 (Hsa) PMID:30304524

Disease: multisystem proteinopathy
A motor neuron disease that has material basis in some inheritance and affects muscle, bone, and the nervous system.
Identifier: DOID:070355
Parent terms: is a motor neuron disease
